Relations of Homo sapiens RNASE11 in curated interaction databases, through Pathway Commons

RNASE11 interacts with APP (BioGRID) [PMID 21832049]; OTX2 (IntAct/BioGRID) [PMID 32296183].